LPAR3 (Homo sapiens): relations recorded in curated interaction databases

LPAR3 interacts with APP (BioGRID) [PMID 21832049]; AQP6 (IntAct/BioGRID) [PMID 32296183]; ARL13B (IntAct/BioGRID) [PMID 32296183]; ASZ1 (IntAct/BioGRID) [PMID 32296183]; BCL2L13 (IntAct/BioGRID) [PMID 32296183]; C16orf54 (IntAct/BioGRID) [PMID 32296183]; CD53 (IntAct/BioGRID) [PMID 32296183]; CD74 (IntAct/BioGRID) [PMID 32296183]; CD79A (IntAct/BioGRID) [PMID 32296183]; CHRNA4 (BioGRID) [PMID 33961781]; CLDN2 (IntAct/BioGRID) [PMID 32296183]; CLDN7 (IntAct/BioGRID) [PMID 32296183]; CLDN9 (IntAct/BioGRID) [PMID 32296183]; CLEC12B (IntAct/BioGRID) [PMID 32296183]; CPLX4 (IntAct/BioGRID) [PMID 32296183]; CREB3L1 (IntAct/BioGRID) [PMID 32296183]; CYB561 (IntAct/BioGRID) [PMID 32296183]; CYBRD1 (IntAct/BioGRID) [PMID 32296183]; EDA (IntAct/BioGRID) [PMID 32296183]; ERGIC3 (IntAct/BioGRID) [PMID 32296183]; FAM209A (IntAct/BioGRID) [PMID 32296183]; FAM210B (IntAct/BioGRID) [PMID 32296183]; FFAR2 (IntAct/BioGRID) [PMID 32296183]; FNDC9 (IntAct/BioGRID) [PMID 32296183]; GJB5 (IntAct/BioGRID) [PMID 32296183].
LPAR3 interacts with GNAI2 (HPRD) [PMID 10727522]; GORAB (IntAct/BioGRID) [PMID 32296183]; GPX8 (IntAct/BioGRID) [PMID 32296183]; HNRNPL (BioGRID) [PMID 28611215]; JAGN1 (IntAct/BioGRID) [PMID 32296183]; KCNC1 (IntAct/BioGRID) [PMID 32296183]; KCNJ6 (IntAct/BioGRID) [PMID 32296183]; LEPROTL1 (IntAct/BioGRID) [PMID 32296183]; LHFPL5 (IntAct/BioGRID) [PMID 32296183]; LIME1 (IntAct/BioGRID) [PMID 32296183]; LMNA (BioGRID) [PMID 24623722]; MFF (IntAct/BioGRID) [PMID 32296183]; MGST3 (IntAct/BioGRID) [PMID 32296183]; MRM1 (IntAct/BioGRID) [PMID 32296183]; MS4A4A (IntAct/BioGRID) [PMID 32296183]; NDUFAF2 (IntAct/BioGRID) [PMID 32296183]; NKAIN1 (BioGRID) [PMID 33961781]; OPRM1 (IntAct/BioGRID) [PMID 32296183]; PGRMC2 (IntAct/BioGRID) [PMID 32296183]; RELL2 (IntAct/BioGRID) [PMID 32296183]; RETREG3 (IntAct/BioGRID) [PMID 32296183]; SCN3B (IntAct/BioGRID) [PMID 32296183]; SGMS2 (IntAct/BioGRID) [PMID 32296183]; SHISAL1 (IntAct/BioGRID) [PMID 32296183]; SLC10A6 (IntAct/BioGRID) [PMID 32296183].
LPAR3 interacts with SLC16A2 (BioGRID) [PMID 32296183]; SLC35C2 (IntAct/BioGRID) [PMID 32296183]; TFEC (IntAct/BioGRID) [PMID 32296183]; THAP4 (IntAct/BioGRID) [PMID 32296183]; TMEM14B (IntAct/BioGRID) [PMID 32296183]; TMEM237 (IntAct/BioGRID) [PMID 32296183]; TMEM31 (BioGRID) [PMID 32296183]; TMEM41A (IntAct/BioGRID) [PMID 32296183]; TMEM52B (IntAct/BioGRID) [PMID 32296183]; TMEM70 (IntAct/BioGRID) [PMID 32296183]; TMEM79 (IntAct/BioGRID) [PMID 32296183]; TTYH1 (BioGRID) [PMID 33961781].